# glycogen storage disease XV

Organism: Homo sapiens
Source: GenCC gene-disease validity submissions

Genes (1):
- GYG1 (glycogenin 1): strong (autosomal recessive, Genomics England PanelApp); strong (autosomal recessive, Labcorp Genetics (formerly Invitae)) PMID:20357282 PMID:25272951; supportive (autosomal recessive, Orphanet) PMID:20357282

Identifier: MONDO:0013291
